Disease: Glaucoma, Open-Angle
Species: Homo sapiens
Database: Comparative Toxicogenomics Database
Identifier: MESH:D005902

Marker or mechanism genes (12):
- FOXC1 (forkhead box C1): PMID 26752265
- TXNRD2 (thioredoxin reductase 2): PMID 26752265
- MYOC (myocilin): PMID 21059646
- TMCO1 (transmembrane and coiled-coil domains 1): PMID 21532571
- CAV2 (caveolin 2): PMID 20835238
- FNDC3B (fibronectin type III domain containing 3B): PMID 23291589
- PTGS2 (prostaglandin-endoperoxide synthase 2): PMID 16330497
- CDKN2B-AS1 (CDKN2B and CDKN2A antisense cis and trans regulatory RNA 1): PMID 21532571
- WDR36 (WD repeat domain 36): PMID 21059646
- OPTN (optineurin): PMID 21059646, 25096716
- CAV1 (caveolin 1): PMID 20835238
- ATXN2 (ataxin 2): PMID 26752265
